Organism: Homo sapiens
Source: Enrichr library Rare Diseases GeneRIF Gene Lists
Set type: genes associated with a disease
Resource: https://www.ncbi.nlm.nih.gov/gene/about-generif

Genes (349):
ABCB1, ABCC3, ABCC6, ACACA, ACKR5, ADAR, ADH1B, ADIPOQ, ADRM1, AFP, AGR2, AHSG, AIFM1, AK2, AKR1B10, AKR7A3, AKT1, ALB, ALDH2, ANGPT2, ANLN, ANXA11, ARL13B, ASPH, ATF3,
ATIC, ATM, AURKA, B4GALT3, BAZ2A, BBC3, BCAP31, BID, BIRC5, BNIP3, BRAF, BTG3, CA10, CADM1, CALML3, CAPG, CARM1, CASC9, CASP3, CASP9, CAV1, CCN1, CCNB1, CCNY, CCR1,
CD24, CD274, CD44, CD9, CDH1, CDK13, CDK6, CDO1, CDT1, CEBPA, CFLAR, CHAF1B, CHD1L, CKS2, CLCN3, CLU, CNN2, COL13A1, COMMD7, CSPG4, CTLA4, CTNNB1, CUL7, CXCL10, CXCL12,
CXCL8, CXCR4, CYP1A2, CYP3A4, CYP3A5, DIRAS3, DKK1, DLG1, DLL3, DNAJC15, DNMT1, DPP4, DRAM1, DUSP11, ENPP2, EP300, EPCAM, ERRFI1, EZH2, EZR, F2RL1, FABP1, FALEC, FBP1, FBXO11,
FCAR, FCN3, FOXM1, FOXP3, GATA4, GCLC, GDF15, GJA1, GNAO1, GNAS, GOLM1, GPC3, GSTM1, GSTT1, GUCY2C, H2AZ1, HAMP, HIF1A, HLA-DQA1, HLA-G, HMGB1, HNF4A, HOTAIR, HOXA1, HSP90AA1,
HTATIP2, HULC, IFIH1, IGF1, IGF1R, IGF2, IL11, IL1A, IL1B, IL1RN, IL32, IL6, INPP4B, IRF5, ITGB1, ITPRIP, JPX, KIF18A, KLF5, KRAS, KRT19, KRT7, LAMC2, LAMTOR5, LDHA,
LEF1, LHPP, LIN28B, LINC00261, LINC00665, LOXL2, LTBP1, MAFB, MAFF, MAFG, MALAT1, MAP2K1, MAPK1, MAPK3, MAT1A, MAT2A, MAVS, MCL1, MCM7, MDK, MDM2, MECOM, MEF2C, MEGF6, MET,
MFF, MGAT1, MIG7, MINCR, MIR1-1, MIR106B, MIR1236, MIR124-1, MIR1247, MIR125A, MIR1271, MIR139, MIR142, MIR145, MIR152, MIR191, MIR192, MIR199A1, MIR199A2, MIR199B, MIR200A, MIR21, MIR214, MIR22, MIR221,
MIR23B, MIR26A1, MIR26B, MIR27A, MIR29A, MIR340, MIR34A, MIR4319, MIR493, MIR500A, MIR503HG, MIR505, MIR520F, MIR542, MIR577, MIR613, MIR7-1, MIR760, MIR767, MIR873, MIR96, MIRLET7A1, MIRLET7B, MKNK1, MMP11,
MMP7, MMP9, MORC2, MRGPRX3, MSH2, MSLN, MYCN, MYLK, NCOA5, NEK2, NGF, NOTCH1, NOTCH3, NR1I2, NR5A2, NTN1, NUDT1, PCDH8, PCK1, PEBP1, PGRMC1, PIN1, PKM, PLK1, PNPLA3,
POU5F1B, PRAME, PRKAA1, PRMT1, PRMT5, PRMT9, PROM1, PTEN, PTH1R, PTK2, PTP4A1, PTPN12, PTPN18, PTPRN, PVT1, PYCARD, RAC1, RASSF7, RBCK1, RBFOX3, RELA, RFX1, RGMB-AS1, RGS17, RPA1,
S100A11, SAMM50, SATB2, SEPTIN9, SERPINA3, SERPINB3, SET, SF3B4, SIGMAR1, SIRT1, SIRT2, SIRT7, SIX1, SKP2, SLC10A1, SLC7A11, SLCO1B3, SMAD2, SMAD3, SMAD4, SMYD3, SOX18, SOX4, SPP1, SREBF1,
SRSF2, SSTR1, STAT3, STIP1, STK11, SUMO1, TACSTD2, TBK1, TFR2, TFRC, TGFB1, TIA1, TIAM1, TIMP1, TIPE2, TLR4, TM4SF1, TNFRSF6B, TP53, TP53BP1, TRAF4, TRIM21, TRIM59, TRPV4, TRPV6,
TSHR, TUG1, TYMS, UBD, UCHL1, UNC5A, USP7, VAMP2, VDR, VEGFA, VTCN1, WFDC21P, WLS, WT1, XBP1, XCR1, XIST, XRCC3, YBX1, YTHDF1, YWHAZ, ZBTB7A, ZEB1, ZEB2-AS1

Gene set: Liver cancer
